# VELIPARIB

Organism: Homo sapiens
Source: Harmonizome dataset DGIdb Drug Targets 2026
Set type: drug
Association: protein-drug associations by data aggregation and curation
Measurement: association by data aggregation

Genes (12):
PARP2 BRCA2 ASAH1 PARP1 RAD51C PARP3 MYCN ATM BRCA1 ATR PTEN IDH1

Link: https://dgidb.org/results?searchType=drug&searchTerms=VELIPARIB
